Organism: Arabidopsis thaliana
Source: Gene Ontology annotations
Aspect: biological process
Further genes annotated only to more specific terms: 338
Evidence codes: IBA biological aspect of ancestor; IEA electronic annotation; IMP mutant phenotype

Genes annotated directly (15):
- AT1G62760 (Plant invertase/pectin methylesterase inhibitor superfamily protein): involved in, IMP PMID:28082716
- AT2G41610 (uncharacterized protein): acts upstream of or within, IMP PMID:29659701
- AT3G47380 (Plant invertase/pectin methylesterase inhibitor superfamily protein): involved in, IMP PMID:28082716
- AT5G46960 (Plant invertase/pectin methylesterase inhibitor superfamily protein): involved in, IMP PMID:28082716
- BCAT-2 (branched-chain amino acid transaminase 2): acts upstream of or within, IMP PMID:23148846
- EXPA1 (expansin A1): involved in, IBA
- EXPA10 (expansin A10): involved in, IBA
- EXPA15 (expansin A15): involved in, IBA
- RGP1 (reversibly glycosylated polypeptide 1): involved in, IMP PMID:21478444; IEA; IBA
- RGP2 (reversibly glycosylated polypeptide 2): involved in, IMP PMID:21478444; IEA; IBA
- RGP3 (reversibly glycosylated polypeptide 3): involved in, IEA; IBA
- RGP4 (reversibly glycosylated polypeptide 4): involved in, IEA; IBA
- RGP5 (Alpha-1,4-glucan-protein synthase family protein): involved in, IEA
- STK (K-box region and MADS-box transcription factor family protein): acts upstream of or within, IMP PMID:27624758
- XTH24 (xyloglucan endotransglucosylase/hydrolase 24): acts upstream of or within, IMP PMID:23148846

GO term: plant-type cell wall organization or biogenesis
A process that results in the biosynthesis of constituent macromolecules, assembly, arrangement of constituent parts, or disassembly of a cellulose- and pectin-containing cell wall.
Identifier: GO:0071669
Synonyms: plant-type cell wall organisation or biogenesis
Parent terms: is a cell wall organization or biogenesis
Child terms with annotated genes: plant-type cell wall organization (220); plant-type cell wall biogenesis (184)
